Organism: Homo sapiens
Source: Human Protein Atlas

Genes (689):
PTPRM, MRPL33, PAX8, SEMA5B, AFAP1L2, TRAM1L1, PADI3, PDILT, PRRG1, PCDHB15, SLC48A1, DNM1, GLIS3, ADRA2B, RAPGEF3, GALNT10, PCDHGA6, TINAG, GPRIN2, AIF1L, SLC12A3, MXRA7, KLRG2, SSC4D, TG,
TPM1, MSLNL, PCDHB13, PGAM1, PNCK, TMEM190, SLC22A2, RAB42, OBSCN, VPS25, PLOD2, CLDN1, MACROD2, PTPRJ, CD151, TSPAN12, ST6GAL2, TNFAIP6, NHS, SPMIP1, CTSZ, CYP26C1, P4HA1, WNT7A, PCDHGA9,
EFCAB3, GADD45B, CLEC4E, PCDHB12, CCDC198, ARHGEF5, PRH1-PRR4, CDH6, SYNPO, CDR2L, UPK3B, DCAF12L1, TRIM59, APP, GFRA1, SCD5, COL4A2, PCDHA11, HOXA10-HOXA9, DAPK1, FXYD6-FXYD2, MAP3K21, FSTL3, GPX5, PLXNB1,
ENO2, JAK1, ENDOU, GALNT14, SLPI, MT1F, RXFP1, PECR, PARD3, PDGFB, TRIM43, FLRT3, MECOM, WFDC2, CDH16, UBA6, NUS1, OR1N1, P3H2, MT3, PRSS23, VCAM1, DCDC2, GUCA1C, PCDHA3,
SMIM10L2A, ENSG00000283321, POFUT4, NYX, RAB11FIP2, SLC17A1, CP, ENSG00000284956, C10orf62, FAM107A, FAM153A, SLC35F6, BEND7, SLC15A5, HOXD4, FUCA1, FLG, MTMR10, CALB1, P4HA2, IGFALS, CELA3A, TBC1D3K, TNFRSF12A, PCSK5,
ACAD11, SPESP1-NOX5, OR8K5, DYNC2LI1, RNASET2, ADAMTSL3, CA9, HSD3B7, SPON1, NLRP2, NUAK2, BICC1, ZC3HAV1L, GNG11, PCDHB16, GPR27, SLC25A16, CCDC148, PPFIA4, SLITRK2, VSTM4, TMEM252, UGT1A9, CRIP1, RARRES2,
GGT1, PCDHB2, WFDC11, SYCE1L, SERPINE3, PRKCI, CYP2C8, SCTR, KCTD4, AGER, ENSG00000267748, TLCD4-RWDD3, DYRK1B, TSPAN1, AP2A2, PREX2, BMP1, PGRMC2, LRRC61, DOK7, CTRB1, ASRGL1, OR1S1, CNDP2, SPINT2,
TMEM82, SLC2A13, SERPINE1, NID2, FNDC11, TRABD2B, TAGLN2, CYP21A2, HOXA10, PISD, ERFE, IGSF23, EMX2, KCTD11, SLC28A1, BABAM2, TMEM178B, NPC1, SLC6A8, HS6ST1, HMGN3, CRB2, SLC35F5, CXXC5, DIRAS2,
COXFA4L2, ALDOA, COBLL1, LAMA5, PAPLN, PTPRR, BHLHE41, ABTB3, RNF180, ANKS3, CPVL, TM4SF18, CIB1, ADAM9, PTCHD4, WDR54, MOGAT1, PCDHGA3, TPK1, SOX17, SIM1, SLC60A2, EDIL3, C5orf46, PPM1B,
ALPK2, MAL, LHX1, SPSB2, MYADM, NOL3, FAT1, PORCN, KDM3A, TGFBI, SPAG11A, ZNF395, CDH18, CILP, PADI1, TXNDC12, KANSL1L, ITGB1, CDH2, PTH1R, PCDHGB1, GAL3ST1, OR12D2, GRIN3B, NAPEPLD,
ARHGAP29, MBD3L1, POGLUT2, CFAP221, MMP24, SLC16A4, AMY1A, NF2, SLC3A1, TMEM45A, RRAD, CPO, FOLR1, HGD, PAX2, VEGFA, PLCB4, NUAK1, COL4A4, PCDHA12, VLDLR, BBS10, OSBPL10, TLE1, ADGRG1,
CDKN2A, S100G, PCDHGA7, HNF1B, ITM2B, PLAAT5, TAAR9, DEPP1, KRTAP21-3, HILPDA, ERAP2, EPB41L5, PPP1R3B, DHCR24, HIPK2, PGM1, CALCR, PCDHB11, P3H1, SMAD7, EPDR1, IQUB, SLC6A12, SCN2B, PKM,
BIVM, PRAMEF2, ENSG00000258417, LEUTX, MYH9, CPM, ITGB8, ANXA4, ENSG00000285218, GDA, BNIP3, IMPA2, PLXNA3, PFKP, CLDN10, ENSG00000279983, HDAC7, PTTG1IP, PCDHB9, PROS1, ARHGEF17, RNF149, NDRG1, GPR45, SLC2A2,
QPRT, SLC34A2, FBN3, CSH1, KIF12, CREB5, NAPSA, PVR, UPP2, PCDHA13, SPP1, ELOVL7, TGM7, ADRA1B, RUSC2, BCL3, ANOS1, LCNL1, PDE11A, ABCA1, GAS2L3, CCM2L, MIOX, TRIM17, CDK18,
RIC8B, ACTR3C, KRABD3, SMAD6, MERTK, TLR3, VAV3, GPR20, ADAM21, SLC41A2, NEURL3, FAM181A, CCN5, PCDHB8, ACSM5, RNF215, JCAD, RSPH14, WWC2, PAM, SLC16A3, OPHN1, CFAP47, PPFIBP1, SHANK2,
LRRC10, SMIM42, SGCE, OR7G2, PCDHGB2, VKORC1, ENPEP, ARRDC3, SYT13, SLCO4C1, ENO1, ACKR3, TRIM6, TNFRSF6B, ANKRD34B, CYS1, IGFBP3, OGDHL, SLC17A3, TMEM101, RASGEF1A, PSG3, CTXND2, SCGB1C2, GKN2,
CELSR2, PLEKHH2, B4GALNT2, HAPSTR2, TUBA4B, SIRPA, IAH1, NPEPL1, WFDC6, TMEM44, COL18A1, KIAA0513, LACTB2, TRNP1, KCNH1, SNX33, RELN, CPEB2, QRFPR, LPCAT1, WTIP, LFNG, FAM162A, NUP210L, SELENOV,
KCP, LRRN4, PDLIM7, HSPA12A, ARL4C, PCDHB5, GJA8, LEPROT, PGK1, PKNOX1, PCDHB6, ELFN2, YIPF5, TLCD4, SEMA4B, OSBPL11, LPIN3, OR10Q1, SPOCK2, PPP1R9A, RAB11FIP4, SLC6A3, KCNIP1, WNT1, COL26A1,
ENSG00000283809, TSPAN2, SLC4A4, ZNF662, PDE10A, TFPI2, SYN3, IQCF1, GSTA5, ITGAV, M1AP, MT1M, DEPDC1B, CD70, POU3F3, ANKZF1, MEOX1, MUC16, EFCAB5, ANGPT2, USP25, HEXIM1, RBPMS, VCAN, CPNE8,
FAM149A, SPAG17, ANKRD2, ACVR1B, C1QL1, GRB14, SLC39A10, PPIC, SLC15A4, DEFB106A, LY6S, GPC6, TNNC1, LCN12, CSHL1, TSGA10, IFFO2, APOL1, LIX1, CLDN16, DEFB104A, SPADH, CLTRN, HOXA4, CGNL1,
PCDHA4, TLL1, C12orf75, ARK2N, IKBIP, KCNJ16, WFDC8, ZSCAN5B, EFHB, CHST14, SYTL2, SSPN, CLIC5, CTSD, SVIL, CELSR1, CCDC91, HKDC1, L1CAM, ELOVL3, EDN1, EPB41L4A, PCDHB14, RIMKLB, GARIN5A,
HOXD1, OR7E24, CCL28, FCHO2, ENTPD7, CFAP96, EDN2, LDHA, CRYM, PKHD1, POFUT2, AVPR1B, MMP7, HOGA1, NXNL2, CRIM1, SLC25A30, QRFP, ANKLE2, CEACAM3, GRAMD1C, MAP7D2, MORC4, KAZN, IRS2,
SH3BP5L, CA2, CDKN2AIP, CCNE1, SPRY1, MXI1, SH3BP2, CTRB2, CRISPLD2, EVA1A, PCDHGA1, MNMIP1, KLHDC7A, SLC30A2, CATSPERG, SPOCK1, CLDN2, NDST1, HM13, IQCJ-SCHIP1, PCDHB4, FGF18, FAM246C, NR3C1, ALDOC,
ENSG00000286235, PHLDB1, MCU, LCE5A, PCDHA6, TGFA, PLEKHA1, SPAG11B, GCC2, ABLIM1, PCDHB7, C5orf15, EPPIN-WFDC6, AGRN, DEFB107B, PTGDS, PRICKLE1, EGLN3, FILIP1, RBKS, PRAMEF26, IGFBP1, ANGPTL4, RAB15, KL,
GPRC5B, OPRPN, AC007325.2, ENPP4, CSH2, ADAMTS15, IFITM10, HOXA3, GLS, CARMIL1, PTPN3, HPS3, FSHR, RBCK1, TMEM139, LNPK, SLC14A2, ABLIM3, COL20A1, RHPN2, CRYZ, DPPA2, TNFSF10, WT1, DPP4,
PDPN, EFNA5, CEACAM19, DCAF6, TMCC1, EFCAB13, DNAH11, SLC25A29, LEMD1, SLC4A11, AK4, WWC1, COBL, SHISA9, LITAF, PCDHB10, ARLN, HOXA5, BIVM-ERCC5, CHST3, SCIN, DRC11, BEX2, CA12, AMIGO2,
OCM2, HAVCR1, EHHADH, TMEM92, SHROOM3, BHMT2, SRGAP1, OR12D1, ENSG00000250644, RAD21L1, RNASE13, CDR2, CFAP95, POU5F1, SHISA2, EPS8L1, PDZK1IP1, SLC16A12, DMGDH, CLCNKB, GGTLC3, FXYD2, UXS1, CCDC183, NNMT,
PLD3, SLC2A1, TPST2, ANKDD1B, SLCO4A1, COL4A1, PMEPA1, UGT2B7, MYL7, BNIP3L, ADORA1, SLC10A2, LOXL2, TRPC6

Gene class: Cell line expression cluster 15: Kidney cancer - Membrane components
